translation regulator activity
Escherichia coli K-12, Gene Ontology annotations

Any molecular function involved in the regulation of initiation, activation, perpetuation, repression or termination of polypeptide synthesis at the ribosome.

Identifier: GO:0045182
Parent terms: is a molecular_function
Child terms with annotated genes: translation activator activity (1); translation repressor activity (6)
Aspect: molecular function
Evidence codes: IDA direct assay; IEA electronic annotation; NAS non-traceable author statement

Genes annotated directly (1):
- secM (SecA translation regulator): enables, IDA PMID:15302932; IEA

Complexes and other annotated entities (1):
- 50S large ribosomal subunit: enables, NAS PMID:10756104

Further genes annotated to more specific terms (7):
raiA, thrS, rpsD, hpf, rplD, rfaH, rplT
